negative cofactor 2 complex
Homo sapiens, Gene Ontology annotations

A heterodimeric protein complex that can stably associate with TATA-binding protein on promoters, thereby preventing the assembly of transcription factors TFIIA and TFIIB and leading to repression of RNA polymerase II transcription. The two subunits, NC2alpha (Drap1) and NC2beta (Dr1), dimerize through histone fold domains of the H2A/H2B type present in the amino termini.

Identifier: GO:0017054
Parent terms: is a RNA polymerase II transcription repressor complex
Aspect: cellular component
Evidence codes: IBA biological aspect of ancestor; IEA electronic annotation; IPI physical interaction

Genes annotated directly (2):
- DR1 (down-regulator of transcription 1): part of, IPI PMID:29997244; IEA; IBA
- DRAP1 (DR1 associated protein 1): part of, IPI PMID:29997244; IBA
